Organism: Sus scrofa
Source: Gene Ontology annotations
Aspect: biological process
Evidence codes: IEA electronic annotation

Genes annotated directly (1):
- KANK2 (KN motif and ankyrin repeat domains 2): involved in, IEA

Further genes annotated to more specific terms (63):
- MEF2C (myocyte enhancer factor 2C)
- PTPRO (protein tyrosine phosphatase receptor type O)
- JAG1 (jagged canonical Notch ligand 1)
- SIX2 (SIX homeobox 2)
- ROBO2 (roundabout guidance receptor 2)
- GDNF (glial cell derived neurotrophic factor)
- LHX1 (LIM homeobox 1)
- BMP7 (bone morphogenetic protein 7)
- HES5 (hes family bHLH transcription factor 5)
- HS3ST3A1 (heparan sulfate-glucosamine 3-sulfotransferase 3A1)
- DLL1 (delta like canonical Notch ligand 1)
- ARG2 (arginase 2)
- FOXD1 (forkhead box D1)
- WT1 (WT1 transcription factor)
- PAX2 (paired box 2)
- FGF1 (fibroblast growth factor 1)
- OSR1 (odd-skipped related transcription factor 1)
- GATA3 (GATA binding protein 3)
- AQP1 (aquaporin 1)
- CD24
- SFRP1 (secreted frizzled related protein 1)
- HES1 (hes family bHLH transcription factor 1)
- IRX1 (iroquois homeobox 1)
- TFAP2B (transcription factor AP-2 beta)
- SALL1 (spalt like transcription factor 1)
- WNT11 (Wnt family member 11)
- PKD1 (polycystin 1, transient receptor potential channel interacting)
- SMAD7 (SMAD family member 7)
- EDNRA (endothelin receptor type A)
- HEYL (hes related family bHLH transcription factor with YRPW motif like)
- FOXJ1 (forkhead box J1)
- KIF26B (kinesin family member 26B)
- MYO1E (myosin IE)
- SMAD5 (SMAD family member 5)
- HS3ST3B1 (heparan sulfate-glucosamine 3-sulfotransferase 3B1)
- IRX3 (iroquois homeobox 3)
- CER1 (cerberus 1, DAN family BMP antagonist)
- TCF21 (transcription factor 21)
- FOXC1 (forkhead box C1)
- IRX2 (iroquois homeobox 2)
- GREM1 (gremlin 1, DAN family BMP antagonist)
- WNK4 (WNK lysine deficient protein kinase 4)
- SMAD6 (SMAD family member 6)
- NPHS2 (NPHS2 stomatin family member, podocin)
- SLIT2 (slit guidance ligand 2)
- TMEM59L (transmembrane protein 59 like)
- EDN1 (endothelin 1)
- SMAD2 (SMAD family member 2)
- LGR4 (leucine rich repeat containing G protein-coupled receptor 4)
- SOX9 (SRY-box transcription factor 9)
- CRLF1 (cytokine receptor like factor 1)
- CD34 (CD34 molecule)
- NPHS1 (NPHS1 adhesion molecule, nephrin)
- NOTCH1 (notch receptor 1)
- POU3F3 (POU class 3 homeobox 3)
- UMOD (uromodulin)
- TGFB1 (transforming growth factor beta 1)
- SMO (smoothened, frizzled class receptor)
- GPC3 (glypican 3)
- PROM1 (prominin 1)
- KLF15 (KLF transcription factor 15)
- PECAM1 (platelet and endothelial cell adhesion molecule 1)
- BMP2 (bone morphogenetic protein 2)

GO term: kidney epithelium development
The process whose specific outcome is the progression of an epithelium in the kidney over time, from its formation to the mature structure. An epithelium is a tissue that covers the internal or external surfaces of an anatomical structure.
Identifier: GO:0072073
Parent terms: is a epithelium development; part of kidney development
Child terms with annotated genes: nephron epithelium development (49); renal vesicle development (8); mesonephric epithelium development (33); nephric duct development (5); metanephric epithelium development (12)
